GO term: detection of muramyl dipeptide
Species: Bos taurus
Database: Gene Ontology annotations
Description: The series of events in which a muramyl dipeptide stimulus is received by a cell and converted into a molecular signal. Muramyl dipeptide is derived from peptidoglycan.
Identifier: GO:0032498
Parent terms: is a response to muramyl dipeptide; is a detection of peptidoglycan
Aspect: biological process
Evidence codes: IEA electronic annotation

Genes annotated directly (1):
- NOD2 (nucleotide binding oligomerization domain containing 2): involved in, IEA
